NAD+-protein-aspartate ADP-ribosyltransferase activity
Dictyostelium discoideum, Gene Ontology annotations

Catalysis of the reaction: L-aspartyl-[protein] + NAD+ = 4-O-(ADP-D-ribosyl)-L-aspartyl-[protein] + nicotinamide.

Identifier: GO:0140806
Parent terms: is a NAD+-protein mono-ADP-ribosyltransferase activity
Aspect: molecular function
Evidence codes: IEA electronic annotation

Genes annotated directly (1):
- DDB_G0278045 (poly polymerase, catalytic region domain-containing protein): enables, IEA
